Organism: Rattus norvegicus
Source: miEAA, miRTarBase mature

microRNAs (1):
rno-miR-192-5p

microRNA set: Fabp3
